TACC1 (Homo sapiens): relations recorded in curated interaction databases

TACC1 interacts with ACACB (BioGRID) [PMID 33961781]; AKAP1 (BioGRID) [PMID 34079125]; ALK (IntAct/BioGRID) [PMID 35384245]; ARL10 (BioGRID) [PMID 35844135]; ATP2A1 (BioGRID) [PMID 34079125]; AURKA (IntAct/BioGRID) [PMID 14602875, 14603251, 15064709]; AURKB (IntAct/BioGRID) [PMID 15064709]; B2M (IntAct) [PMID 20064372]; B3GAT1 (BioGRID) [PMID 34079125]; BAIAP2L1 (IntAct/BioGRID) [PMID 26496610]; BARD1 (BioGRID) [PMID 19176389]; BCAP31 (BioGRID) [PMID 34079125]; BRD3 (IntAct/BioGRID) [PMID 26496610]; BSG (BioGRID) [PMID 34709727]; BTRC (IntAct/BioGRID) [PMID 25416956, 26871637, 28514442, 31515488, 32296183, 33961781]; C12orf57 (BioGRID) [PMID 22939629]; CANX (IntAct/BioGRID) [PMID 29568061]; CCDC6 (BioGRID) [PMID 35384245]; CDC42 (BioGRID) [PMID 31871319]; CFTR (IntAct) [PMID 36012204]; CKAP4 (BioGRID) [PMID 34079125]; CKAP5 (IntAct/BioGRID) [PMID 11903063, 14603251, 26496610, 33961781]; CLEC4E (BioGRID) [PMID 34709727]; COX14 (IntAct/BioGRID) [PMID 29568061]; CUL3 (BioGRID) [PMID 35563538].
TACC1 interacts with CXADR (BioGRID) [PMID 34079125]; CYP2C9 (BioGRID) [PMID 34079125]; DCAF15 (BioGRID) [PMID 31452512]; DDOST (BioGRID) [PMID 35271311]; DERL1 (BioGRID) [PMID 34079125]; DHFR2 (BioGRID) [PMID 34079125]; DNAJC1 (BioGRID) [PMID 33957083]; DNAJC25 (BioGRID) [PMID 33957083]; DTNBP1 (IntAct/BioGRID) [PMID 26186194, 28514442, 33961781]; EBAG9 (BioGRID) [PMID 34079125]; ELOVL5 (BioGRID) [PMID 34079125]; EMD (BioGRID) [PMID 34079125]; EPHA8 (IntAct/BioGRID) [PMID 35384245]; ERBB2 (IntAct/BioGRID) [PMID 35384245]; ERBB3 (IntAct/BioGRID) [PMID 35384245]; ERCC4 (IntAct/BioGRID) [PMID 32296183]; ERGIC1 (BioGRID) [PMID 34079125]; ERGIC2 (BioGRID) [PMID 34079125]; ESR1 (IntAct) [PMID 20078863]; ESR2 (BioGRID) [PMID 29509190]; EXD2 (BioGRID) [PMID 32877691]; FAM50B (IntAct/BioGRID) [PMID 32296183]; FBXW11 (IntAct/BioGRID) [PMID 25332235, 25515538, 28514442, 33961781]; FGFR1 (IntAct/BioGRID) [PMID 35384245]; FIS1 (BioGRID) [PMID 32877691].
TACC1 interacts with FKBP8 (BioGRID) [PMID 32877691]; FLT4 (IntAct/BioGRID) [PMID 35384245]; FSD2 (BioGRID) [PMID 33961781]; GJA1 (BioGRID) [PMID 34079125]; GJD3 (BioGRID) [PMID 34079125]; HRAS (IntAct) [PMID 30194290]; HSD17B11 (BioGRID) [PMID 34079125]; HSD3B7 (BioGRID) [PMID 34079125]; HTT (IntAct/BioGRID) [PMID 17500595, 23275563, 32814053]; IGF1R (IntAct/BioGRID) [PMID 35384245]; INSR (IntAct/BioGRID) [PMID 35384245]; INSRR (IntAct/BioGRID) [PMID 35384245]; ITSN2 (BioGRID) [PMID 22558309]; KAT2A (BIND/BioGRID) [PMID 14767476]; KDM1A (IntAct/BioGRID) [PMID 23455924]; KNSTRN (IntAct/BioGRID) [PMID 28514442, 33961781]; KRAS (IntAct/BioGRID) [PMID 30194290, 34079125]; KRT222 (BioGRID) [PMID 33961781]; KXD1 (BioGRID) [PMID 33961781]; LMAN1 (BioGRID) [PMID 34079125]; LNPK (BioGRID) [PMID 34079125]; LRRC59 (BioGRID) [PMID 34079125]; LSM7 (IntAct/BioGRID) [PMID 12165861, 14603251]; LYST (IntAct/BioGRID) [PMID 26496610]; MAPRE1 (BioGRID) [PMID 34079125, 35271311].
TACC1 interacts with MAPRE3 (BioGRID) [PMID 34079125]; MARCHF5 (BioGRID) [PMID 32877691]; MARCKS (BioGRID) [PMID 34079125]; MEMO1 (IntAct/BioGRID) [PMID 21516116, 25416956, 32296183]; MGST3 (IntAct/BioGRID) [PMID 29568061]; MTCH1 (BioGRID) [PMID 32877691]; MTCH2 (BioGRID) [PMID 32877691]; MUSK (IntAct/BioGRID) [PMID 35384245]; NAA40 (BioGRID) [PMID 33916271]; NHERF1 (BioGRID) [PMID 22939629]; NIF3L1 (BioGRID) [PMID 22939629]; NRAS (IntAct/BioGRID) [PMID 30194290]; NTRK3 (IntAct/BioGRID) [PMID 35384245]; NUP155 (BioGRID) [PMID 34079125]; OCIAD1 (BioGRID) [PMID 32877691]; OST4 (BioGRID) [PMID 35271311]; OTULINL (BioGRID) [PMID 31056421]; PANX1 (BioGRID) [PMID 34079125]; PCM1 (BioGRID) [PMID 35384245]; PEX14 (BioGRID) [PMID 34079125]; PFDN1 (BioGRID) [PMID 33961781]; PLGRKT (IntAct) [PMID 29568061]; PLXNB2 (BioGRID) [PMID 22939629]; PMFBP1 (BioGRID) [PMID 33961781]; POC1B (IntAct/BioGRID) [PMID 28514442, 33961781].
TACC1 interacts with PTPN1 (BioGRID) [PMID 32877691]; PTRH2 (BioGRID) [PMID 29568061]; PXMP2 (BioGRID) [PMID 34079125]; RAB11A (BioGRID) [PMID 34079125, 37232246]; RAB25 (BioGRID) [PMID 37232246]; RAB35 (BioGRID) [PMID 34079125]; RAB3B (BioGRID) [PMID 34079125]; RAB4A (BioGRID) [PMID 34079125, 37232246]; RAB5A (BioGRID) [PMID 34079125]; RAB5C (BioGRID) [PMID 34079125]; RAB7A (BioGRID) [PMID 34432599]; RAB9A (BioGRID) [PMID 34079125]; RAC2 (BioGRID) [PMID 31871319]; RAC3 (BioGRID) [PMID 31871319]; RARA (IntAct) [PMID 20078863]; RB1CC1 (IntAct/BioGRID) [PMID 26496610]; REEP5 (BioGRID) [PMID 34079125]; RET (IntAct/BioGRID) [PMID 35384245]; RHOA (BioGRID) [PMID 31871319]; RHOC (BioGRID) [PMID 31871319]; RHOD (BioGRID) [PMID 31871319]; RHOG (BioGRID) [PMID 31871319]; RHOT2 (BioGRID) [PMID 32877691]; RMDN3 (BioGRID) [PMID 32877691]; RND2 (BioGRID) [PMID 31871319].
TACC1 interacts with RNF41 (IntAct/BioGRID) [PMID 28514442, 29560723, 33961781]; RNF43 (BioGRID) [PMID 34702444]; ROR2 (IntAct/BioGRID) [PMID 35384245]; ROS1 (IntAct/BioGRID) [PMID 35384245]; RPN1 (BioGRID) [PMID 34079125, 35271311]; RPN2 (IntAct/BioGRID) [PMID 28514442, 33961781, 34079125]; S100A11 (BioGRID) [PMID 22939629]; SEC61B (BioGRID) [PMID 32788342, 34079125]; SEC62 (BioGRID) [PMID 34079125]; SH2D4A (IntAct/BioGRID) [PMID 25416956, 31515488, 32296183]; SLC25A46 (BioGRID) [PMID 32877691]; SNRPG (IntAct/BioGRID) [PMID 12165861, 14603251]; SOSTDC1 (BioGRID) [PMID 32801337]; SSR1 (BioGRID) [PMID 34079125]; ST7 (BioGRID) [PMID 29395067]; STAT2 (IntAct/BioGRID) [PMID 28514442, 33961781]; STIM1 (BioGRID) [PMID 34079125]; STT3B (IntAct) [PMID 35384245]; STX4 (BioGRID) [PMID 34079125]; STX5 (IntAct/BioGRID) [PMID 25416956, 28514442]; STX6 (BioGRID) [PMID 34079125]; STX7 (BioGRID) [PMID 34079125]; SYNE3 (BioGRID) [PMID 34079125]; SYVN1 (BioGRID) [PMID 31056421]; TACC2 (IntAct/BioGRID) [PMID 26496610, 28514442, 33961781].
TACC1 interacts with TDRD7 (IntAct/BioGRID) [PMID 14603251]; THAP12 (IntAct/BioGRID) [PMID 25416956, 32296183]; THRA (IntAct/BioGRID) [PMID 32296183]; TMOD1 (BioGRID) [PMID 34079125]; TMPO (BioGRID) [PMID 34079125]; TMT1A (BioGRID) [PMID 34079125]; TOMM20 (IntAct/BioGRID) [PMID 29568061]; TOMM22 (IntAct/BioGRID) [PMID 29568061]; TPGS1 (BioGRID) [PMID 33961781]; TRIM67 (BioGRID) [PMID 36215168]; TUBA1A (IntAct) [PMID 27291054]; TUBA1B (BioGRID) [PMID 35271311]; TUBB3 (IntAct) [PMID 27291054]; TUBB4B (BioGRID) [PMID 35271311]; TUSC3 (BioGRID) [PMID 33961781]; TYRO3 (BioGRID) [PMID 35384245]; VAPA (IntAct/BioGRID) [PMID 26496610, 28514442, 33961781, 35271311]; VAPB (IntAct/BioGRID) [PMID 26186194, 28514442, 33961781, 35271311]; VIRMA (BioGRID) [PMID 29507755]; YEATS4 (IntAct/BioGRID) [PMID 11903063]; ZFHX3 (IntAct/BioGRID) [PMID 32296183]; ZFPL1 (BioGRID) [PMID 34079125]; ZNF48 (IntAct/BioGRID) [PMID 32296183]; ZRANB1 (BioGRID) [PMID 35944360].
TACC1 is in a complex with AURKA (CORUM) [PMID 14603251]; CKAP5 (CORUM) [PMID 14603251].